# intermediate filament (GO:0005882)

Organism: Caenorhabditis elegans
Source: WormEnrichr library GO Cellular Component AutoRIF
Set type: genes linked to the term through PubMed papers that mention both

Genes (54):
ace-1, ace-2, ajm-1, cct-5, cct-7, crt-1, daf-16, daf-25, dlg-1, dpy-19, eel-1, erm-1, fem-2, fhod-1, gck-3, hal-3, hmp-1, hsp-16.2, ifa-1, ifa-3, ifa-4, ifb-1, ifb-2, ifc-1, ifc-2,
ifd-1, ifd-2, ifo-1, ifp-1, igdb-2, let-413, let-502, lig-4, lmn-1, mab-5, max-2, mel-11, mua-3, mua-6, mup-4, nmy-1, pak-1, pros-1, rfs-1, sma-1, sma-5, smo-1, unc-15, unc-27, unc-52,
unc-53, unc-94, vab-10, vab-19
